transient infantile liver failure
Rattus norvegicus, Alliance of Genome Resources disease annotations

A liver disease that is characterized by elevated liver enzymes, jaundice, vomiting, coagulopathy, and hyperbilirubinemia, and the presence of increased serum lactate and that has material basis in homozygous or compound heterozygous mutation in the TRMU gene, which is involved in mitochondrial protein translation, on chromosome 22q13.

Identifier: DOID:0080778
Synonyms: ACUTE INFANTILE LIVER FAILURE DUE TO SYNTHESIS DEFECT OF MTDNA-ENCODED PROTEINS; LFIT
Parent terms: is a autosomal recessive disease; is a Acute Liver Failure
Evidence codes: IEA electronic annotation

Associated genes (1):
- Trmu (tRNA mitochondrial 2-thiouridylase): implicated via orthology, IEA based on TRMU (Hsa)
